eye
Mus musculus, TISSUES (Jensen lab), knowledge channel; confidence from 1 to 5

An organ of sight; especially: a nearly spherical hollow organ that is lined with a sensitive retina, is lodged in a bony orbit in the skull, is the vertebrate organ of sight, and is normally paired.

Identifier: BTO:0000439
Parent terms: is a sense organ; part of head
Child terms with annotated genes: cornea (2); lens (10); retina (136)
Aspect: BrendaTissueOBO

Genes annotated directly: confidence 4, UniProtKB-RC (459):
1700028K03Rik, Abca4, Abcg4, Abhd4, Abtb2, Acat1, Adcy2, Add3, Ahi1, Alkbh4, Alkbh7, Anapc4, Ankrd33, Ankrd34b, Ankrd54, Anp32e, Apbb3, Aqr, Arcn1, Arglu1, Arl3, Arl4d, Armcx2, Arpc5, Ascc2,
Atcay, Ate1, Atf7, Atg4d, Atg7, Atp1a3, Atp5f1a, Atp6v1b2, Atp6v1g2, Bdp1, Bicdl1, Bloc1s5, Bmerb1, Bnip3l, C1ql2, Ca10, Cacnb4, Cadm3, Calb1, Calb2, Camk1g, Camk2a, Camkv, Cbx6, Cc2d1a,
Cc2d2a, Ccdc126, Ccdc167, Ccnq, Ccsap, Cct2, Cdca4, Cdhr1, Cdk11b, Cdk20, Cdkal1, Cds1, Celf2, Cep120, Cep41, Chd4, Chgb, Chmp1b2, Chrna6, Chrnb3, Chst3, Chuk, Clasp2, Clca2, Clvs2,
Cnga3, Cntnap4, Cplx1, Cplx3, Cplx4, Cpsf7, Crb1, Crbn, Creg2, Crx, Csnk1g3, Ctdspl2, Ctsf, Cwf19l2, Cygb, Dclre1b, Dctn5, Dcun1d3, Ddhd1, Ddx10, Ddx21, Ddx27, Decr1, Dhrs9, Dipk1a,
Dnajb4, Dnajc27, Dop1a, Dph6, Dus3l, Dync2li1, Dyrk1b, Eef1a2, Efcab14, Egflam, Eif3h, Eif4enif1, Elac2, Elovl4, Emb, Erp29, Fads6, Fam171b, Fam222b, Fam3a, Fam53b, Fbxl5, Fbxo3, Fgf11, Fgf13,
Fgf14, Fgfr1op2, Fignl1, Flna, Fnbp1l, Foxn4, Foxred1, Frmpd1, Furin, Fuz, Gabrr2, Gad2, Gapdh, Gbe1, Ggps1, Gjd2, Glb1l2, Gldc, Glmp, Glrb, Gmfb, Gmps, Gnat1, Gnat2, Gnaz,
Gnb3, Gnb5, Gng3, Gng4, Gng7, Gngt1, Gpcpd1, Gpd1l, Gpr152, Gpr162, Gpr37, Grb10, Grin1, Gsap, Gsg1, Gsk3a, Gtf3c5, Guca1a, Guca1b, H2ac25, H4c1, H4c11, H4c12, H4c14, H4c17,
H4c18, H4c2, H4c3, H4c4, H4c6, H4c8, H4c9, H4f16, Hcn3, Hexim2, Hk2, Hkdc1, Hmgcll1, Hmgn1, Hnrnpf, Hook1, Hspa8, Ifrd1, Ift80, Ina, Inka2, Insyn1, Iqsec1, Irf2bpl, Ist1,
Katnal1, Katnip, Kcna5, Kcnab1, Kcnab2, Kcnb1, Kcnc4, Kcne2, Kcng4, Kcnip1, Kcnj14, Kcnv2, Kctd15, Kdm4c, Kif18a, Laptm4b, Larp6, Lhx4, Lime1, Lin7a, Lin7c, Lmbr1, Lnx1, Lrit2, Lrp2bp,
Lrrc66, Lrrcc1, Lrrtm4, Mab21l1, Mab21l2, Mapk1, Mapk1ip1, Mapt, Mcrs1, Mdp1, Mef2c, Mei4, Mettl22, Mgarp, Mia3, Mlc1, Mmd, Mmd2, Morf4l2, Morn5, Mpi, Mrpl49, Mterf2, Mtrfr, Mtus2,
Myadm, Mypop, Nap1l3, Nap1l5, Napb, Narf, Nat14, Ncald, Ncoa5, Ndnf, Nefl, Neurl4, Neurod1, Ngly1, Nipa2, Npl, Npy1r, Nr2e3, Nr2f2, Nradd, Nrn1, Nrxn1, Nsg2, Nyx, Ogfod1,
Oma1, Otud7b, Pa2g4, Pabir1, Pacsin1, Paip2b, Patj, Pcare, Pdc, Pde12, Pde6c, Pde6g, Pdik1l, Phactr1, Phyhipl, Pip4k2b, Pip5k1a, Pja1, Pla2r1, Plch1, Plch2, Plekhb1, Plppr1, Plppr2, Plppr5,
Plxnb1, Pnma3, Podxl2, Poglut2, Polr3gl, Ppef2, Ppie, Ppm1n, Ppp1r17, Ppp1r42, Ppp1r9b, Prdm9, Prr13, Prrc2a, Prxl2b, Ptgds, Ptpn23, Rab21, Rab3a, Rab40c, Rab5c, Rala, Ramp3, Rapgef5, Rax,
Rbfox3, Rbm20, Rbm41, Rbm5, Rbmx2, Rbp3, Rd3, Reep2, Rho, Ric8b, Rlbp1, Rnf112, Rnf185, Rnf20, Rom1, Rpgrip1, Rpp25, Rtbdn, Rtn1, Rusc2, Sae1, Sag, Samm50, Scoc, Sdhaf4,
Sebox, Sec22c, Sema3e, Serinc4, Serpinb1b, Sf3b2, Sfi1, Sfmbt1, Sgtb, Sh2d5, Six6, Slc14a1, Slc15a4, Slc16a6, Slc16a8, Slc17a6, Slc17a8, Slc1a7, Slc24a1, Slc25a22, Slc25a25, Slc25a4, Slc29a2, Slc31a2, Slc4a10,
Slc7a14, Smad5, Smim19, Snap91, Snapc1, Sncb, Snx15, Snx29, Spag7, Spata1, Spidr, Spire2, Spock3, St18, St8sia1, Stard7, Strbp, Stxbp1, Sulf1, Susd3, Syn1, Syne3, Syngr3, Synpr, Syp,
Syt1, Syt2, Syt5, Tafa2, Tbc1d9b, Tcaf1, Tceal3, Tcp11l2, Tdrkh, Terf2ip, Ticam1, Tkfc, Tma16, Tmed4, Tmem14a, Tmem179, Tmem229b, Tmem38a, Tmem68, Tpra1, Tram1l1, Trappc14, Trhde, Trip12, Trnp1,
Tspyl2, Ttc41, Ttll5, Tuba1b, Tubgcp3, Tusc3, Twf2, Txndc9, Ubap2l, Ube2g1, Ubn2, Unc13c, Unk, Urm1, Usp39, Vegfb, Vit, Vopp1, Vps11, Vsx1, Vwa5a, Wasf3, Wfikkn1, Wipf2, Zcchc10,
Zcchc18, Zdhhc17, Zfp536, Zfp609, Zfp64, Zmym2, Zmym5, Zscan12, Zup1

Further genes annotated to more specific terms (129):
- Gabrg2 (gamma-aminobutyric acid type A receptor, subunit gamma 2)
- Hivep1 (human immunodeficiency virus type I enhancer binding protein 1)
- Crygf (crystallin, gamma F)
- Gpn1 (GPN-loop GTPase 1)
- Ybx1 (Y box protein 1)
- Cabp2 (calcium binding protein 2)
- Rcvrn (recoverin)
- Kcnip4 (Kv channel interacting protein 4)
- Hpca (hippocalcin)
- Fem1b (fem 1 homolog b)
- Grtp1 (GH regulated TBC protein 1)
- Zfp46 (zinc finger protein 46)
- Trim32 (tripartite motif-containing 32)
- Zfp24 (zinc finger protein 24)
- Zfp354a (zinc finger protein 354A)
- Lrrc3b (leucine rich repeat containing 3B)
- Fktn (fukutin)
- Gtf2h3 (general transcription factor IIH, polypeptide 3)
- Rit2 (Ras-like without CAAX 2)
- Clcn3 (chloride channel, voltage-sensitive 3)
- Zfp426 (zinc finger protein 426)
- Ipo11 (importin 11)
- Rfk (riboflavin kinase)
- Steep1 (STING1 ER exit protein 1)
- Paqr4 (progestin and adipoQ receptor family member IV)
- Trpc1 (transient receptor potential cation channel, subfamily C, member 1)
- Rgs16 (regulator of G-protein signaling 16)
- Slc25a40 (solute carrier family 25, member 40)
- Lum (lumican)
- Scamp5 (secretory carrier membrane protein 5)
- Dzip3 (DAZ interacting protein 3, zinc finger)
- Bmpr1a (bone morphogenetic protein receptor, type 1A)
- Faim2 (Fas apoptotic inhibitory molecule 2)
- Fgf12 (fibroblast growth factor 12)
- Dhrs3 (dehydrogenase/reductase 3)
- Kcne5 (potassium voltage-gated channel subfamily E regulatory subunit 5)
- Dbndd2 (dysbindin domain containing 2)
- Pts (6-pyruvoyl-tetrahydropterin synthase)
- Aplp1 (amyloid beta precursor like protein 1)
- Atp1b2 (ATPase, Na+/K+ transporting, beta 2 polypeptide)
- Neto1 (neuropilin (NRP) and tolloid (TLL)-like 1)
- Nrl (neural retina leucine zipper gene)
- Plp1 (proteolipid protein (myelin) 1)
- Prox1 (prospero homeobox 1)
- Mpp3 (membrane protein, palmitoylated 3 (MAGUK p55 subfamily member 3))
- Rp1l1 (retinitis pigmentosa 1 homolog like 1)
- Neurod4 (neurogenic differentiation 4)
- Cnot3 (CCR4-NOT transcription complex, subunit 3)
- Tubb3 (tubulin, beta 3 class III)
- Vax2 (ventral anterior homeobox 2)
- Eno2 (enolase 2, gamma neuronal)
- Ms4a1 (membrane-spanning 4-domains, subfamily A, member 1)
- Kcnj2 (potassium inwardly-rectifying channel, subfamily J, member 2)
- Fubp1 (far upstream element (FUSE) binding protein 1)
- Trim26 (tripartite motif-containing 26)
- Pou4f2 (POU domain, class 4, transcription factor 2)
- Pex3 (peroxisomal biogenesis factor 3)
- Pde6b (phosphodiesterase 6B, cGMP, rod receptor, beta polypeptide)
- Atp5f1b (ATP synthase F1 subunit beta)
- Ascc1 (activating signal cointegrator 1 complex subunit 1)
- Scai (suppressor of cancer cell invasion)
- Sfrp5 (secreted frizzled-related sequence protein 5)
- Cabp1 (calcium binding protein 1)
- Unc119 (unc-119 lipid binding chaperone)
- Edn2 (endothelin 2)
- Rnf170 (ring finger protein 170)
- Trappc4 (trafficking protein particle complex 4)
- Acsl6 (acyl-CoA synthetase long-chain family member 6)
- Opn4 (opsin 4 (melanopsin))
- Tifa (TRAF-interacting protein with forkhead-associated domain)
- Bsg (basigin)
- Dapl1 (death associated protein-like 1)
- Akt2 (Akt serine/threonine kinase 2)
- Shisa5 (shisa family member 5)
- Gabrr1 (gamma-aminobutyric acid type A receptor subunit rho 1)
- Hsp90aa1 (heat shock protein 90, alpha (cytosolic), class A member 1)
- Olfm3 (olfactomedin 3)
- Picalm (phosphatidylinositol binding clathrin assembly protein)
- Mettl6 (methyltransferase 6, methylcytidine)
- Eif2s3y (eukaryotic translation initiation factor 2, subunit 3, structural gene Y-linked)
- Cnga1 (cyclic nucleotide gated channel alpha 1)
- Ubqln1 (ubiquilin 1)
- Mrpl19 (mitochondrial ribosomal protein L19)
- Megf8 (multiple EGF-like-domains 8)
- Clstn3 (calsyntenin 3)
- Cdk17 (cyclin dependent kinase 17)
- Rtn2 (reticulon 2 (Z-band associated protein))
- Rdh12 (retinol dehydrogenase 12)
- Atp6ap1 (ATPase, H+ transporting, lysosomal accessory protein 1)
- Tmem17 (transmembrane protein 17)
- Ube2w (ubiquitin-conjugating enzyme E2W (putative))
- Rabgef1 (RAB guanine nucleotide exchange factor (GEF) 1)
- Xrcc2 (X-ray repair complementing 2)
- Ache (acetylcholinesterase)
- Uchl1 (ubiquitin carboxy-terminal hydrolase L1)
- Snapin (SNAP-associated protein)
- Morf4l1 (mortality factor 4 like 1)
- Nadk2 (NAD kinase 2, mitochondrial)
- Tspyl4 (TSPY-like 4)
- Srxn1 (sulfiredoxin 1 homolog (S. cerevisiae))
- Opn1sw (opsin 1 (cone pigments), short-wave-sensitive (color blindness, tritan))
- Mif (macrophage migration inhibitory factor (glycosylation-inhibiting factor))
- Ca14 (carbonic anhydrase 14)
- Pde6a (phosphodiesterase 6A, cGMP-specific, rod, alpha)
- Slc2a3 (solute carrier family 2 (facilitated glucose transporter), member 3)
- Ccdc9 (coiled-coil domain containing 9)
- Cpne5 (copine V)
- Sgip1 (SH3-domain GRB2-like (endophilin) interacting protein 1)
- Pitpnm1 (phosphatidylinositol transfer protein, membrane-associated 1)
- Rp1 (retinitis pigmentosa 1 (human))
- Tubg2 (tubulin, gamma 2)
- Adgrl2 (adhesion G protein-coupled receptor L2)
- Syncrip (synaptotagmin binding, cytoplasmic RNA interacting protein)
- Ap2a1 (adaptor-related protein complex 2, alpha 1 subunit)
- Cabp4 (calcium binding protein 4)
- Arr3 (arrestin 3, retinal)
- Trim3 (tripartite motif-containing 3)
- Zfp62 (zinc finger protein 62)
- Supt7l (SPT7-like, STAGA complex gamma subunit)
- Rit1 (Ras-like without CAAX 1)
- Pcdh15 (protocadherin 15)
- Rs1 (retinoschisis (X-linked, juvenile) 1 (human))
- Rab2b (RAB2B, member RAS oncogene family)
- Bclaf1 (BCL2-associated transcription factor 1)
- Rrh (retinal pigment epithelium derived rhodopsin homolog)
- Slc6a6 (solute carrier family 6 (neurotransmitter transporter, taurine), member 6)
- Cabp5 (calcium binding protein 5)
- Sec23a (SEC23 homolog A, COPII coat complex component)
- Rgr (retinal G protein coupled receptor)
